Organism: Mus musculus
Source: Gene Ontology annotations
Aspect: molecular function
Evidence codes: IDA direct assay; IEA electronic annotation; ISO sequence orthology; ISS sequence or structural similarity

Genes annotated directly (2):
- Cyrib (CYFIP related Rac1 interactor B): enables, IDA PMID:22522492
- Klrd1 (killer cell lectin-like receptor, subfamily D, member 1): enables, IEA; ISO

Complexes and other annotated entities (2):
- CD94-NKG2C natural killer receptor complex: enables, ISS
- CD94-NKG2E natural killer receptor complex: enables, ISS

GO term: MHC class Ib protein binding, via antigen binding groove
Binding to a major histocompatibility complex class Ib molecules via the antigen binding groove.
Identifier: GO:0023030
Parent terms: is a MHC class Ib protein binding; part of MHC class Ib protein complex binding
